# cellular response to progesterone stimulus

Organism: Rattus norvegicus
Source: Gene Ontology annotations
Aspect: biological process
Evidence codes: IEP expression pattern; IMP mutant phenotype; ISO sequence orthology; NAS non-traceable author statement

Any process that results in a change in state or activity of a cell (in terms of movement, secretion, enzyme production, gene expression, etc.) as a result of a progesterone stimulus.

Genes annotated directly (9):
- Trerf1 (transcriptional regulating factor 1): involved in, ISO
- Cyp1b1 (cytochrome P450, family 1, subfamily b, polypeptide 1): involved in, IEP PMID:8674863
- Src (SRC proto-oncogene, non-receptor tyrosine kinase): involved in, IMP PMID:21440892
- Acod1 (aconitate decarboxylase 1): involved in, ISO
- Igf1 (insulin-like growth factor 1): involved in, IEP PMID:19853640
- Igf1r (insulin-like growth factor 1 receptor): involved in, IEP PMID:19853640
- Sox10 (SRY-box transcription factor 10): involved in, IEP PMID:17478888
- Rhoa (ras homolog family member A): involved in, NAS PMID:21440892
- Vps54 (VPS54 subunit of GARP complex): involved in, ISO

Identifier: GO:0071393
Parent terms: is a response to progesterone; is a cellular response to steroid hormone stimulus; is a cellular response to ketone
